Organism: Mus musculus (genes given as human orthologs)
Source: Harmonizome dataset MPO Gene-Phenotype Associations
Set type: phenotype
Association: gene-phenotype associations from phenotyping studies of knockout mice
Measurement: association by various assays depending on phenotype

Genes (7):
NDST1, CITED2, SMOC1, GLCE, HS2ST1, MYO10, JAG1

Gene set: iris coloboma
A coloboma of the iris. (Human Phenotype Ontology, HP_0000612)
Link: http://www.informatics.jax.org/searches/Phat.cgi?id=MP:0010714
